Disease: Hereditary hemochromatosis
Species: Homo sapiens
Database: DisGeNET, curated associations
UMLS: C0392514
Class: Disease or Syndrome

Associated genes (12):
- HFE (homeostatic iron regulator): score 0.70; CTD; 14 papers
- TFR2 (transferrin receptor 2): score 0.50; CTD; 4 papers
- HJV (hemojuvelin BMP co-receptor): score 0.50; CTD; 4 papers
- SLC11A2 (solute carrier family 11 member 2): score 0.40; CTD; 1 papers
- SLC40A1 (solute carrier family 40 member 1): score 0.40; CTD; 2 papers
- HAMP (hepcidin antimicrobial peptide): score 0.40; CTD; 6 papers
- TNF (tumor necrosis factor): score 0.34; CTD; 1 papers
- BMP6 (bone morphogenetic protein 6): score 0.33; CTD; 2 papers
- CP (ceruloplasmin): score 0.32; CTD; 1 papers
- HP (haptoglobin): score 0.31; CTD; 1 papers
- BMP2 (bone morphogenetic protein 2): score 0.30; CTD; 0 papers
- AKR1D1 (aldo-keto reductase family 1 member D1): score 0.30; CTD; 1 papers
